Organism: Homo sapiens
Source: Harmonizome dataset HPO Gene-Disease Associations
Set type: phenotype
Association: gene-phenotype associations by mapping disease genes to disease phenotypes
Measurement: association by data aggregation

Genes (338):
A2ML1, ABCC8, ACTA1, ACTB, ACTG1, ADAR, AFG3L2, AGRN, AHI1, AKT1, ALDOA, ALX3, ANOS1, ARID1A, ARID1B, ARL13B, ARVCF, ATP1A3, ATRX, ATXN3, B3GLCT, B9D1, BCOR, BDNF, BIN1,
BRAF, BRCA2, BRIP1, CBL, CC2D2A, CEP290, CEP41, CHAT, CHCHD10, CHD7, CHL1, CHN1, CHRNA1, CHRNB1, CHRND, CHRNE, CHRNG, CLPP, CNTN4, COA5, COL2A1, COL3A1, COLEC11, COLQ, COMT,
COX10, COX14, COX20, COX6B1, CPLANE1, CRBN, CREBBP, CSPP1, DBH, DCHS1, DDC, DHCR7, DIS3L2, DLAT, DNA2, DNM2, DOK7, DUSP6, EARS2, EBP, EFEMP2, EPHX1, ERCC4, ERF, FANCA,
FANCB, FANCC, FANCD2, FANCE, FANCF, FANCG, FANCI, FANCL, FANCM, FASTKD2, FAT4, FBLN5, FBN1, FEZF1, FGD1, FGF10, FGF17, FGF8, FGFR1, FGFR2, FGFR3, FLNA, FLRT3, FOXC2, FOXL2,
FOXRED1, GATA3, GCK, GFPT1, GMPPB, GP1BB, GRM1, HARS2, HDAC8, HESX1, HIRA, HMGB3, HPGD, HRAS, HS6ST1, HSD17B4, HSPG2, IDS, IER3IP1, IFIH1, IGF1, IL17RD, INPP5E, INS, KANSL1,
KAT6B, KCNJ11, KDM6A, KIF11, KIF21A, KIF7, KIFBP, KISS1R, KMT2D, KRAS, KRT14, KRT5, LARS2, LETM1, LIG4, LMNA, LMX1B, LRP4, MAMLD1, MAP2K1, MAP2K2, MASP1, MECP2, MED12, MGME1,
MITF, MKS1, MT-CO1, MT-CO2, MT-CO3, MT-ND1, MT-ND4, MT-ND5, MT-ND6, MT-TF, MT-TH, MT-TL1, MT-TQ, MT-TS1, MT-TS2, MT-TW, MTM1, MTRFR, MUSK, MYH3, MYH8, NAA10, NDUFA1, NDUFA11, NDUFAF1,
NDUFAF2, NDUFAF3, NDUFAF4, NDUFAF5, NDUFB3, NDUFB9, NDUFS1, NDUFS2, NDUFS3, NDUFS4, NDUFS6, NDUFV1, NDUFV2, NELFA, NF1, NIPBL, NME1, NPHP1, NRAS, NSD2, NSMF, NSUN2, NUBPL, OFD1, OPA1,
PABPN1, PALB2, PAX3, PAX6, PDE6D, PDHA1, PEPD, PET100, PEX1, PEX10, PEX11B, PEX12, PEX13, PEX14, PEX16, PEX19, PEX2, PEX26, PEX3, PEX5, PEX6, PEX7, PHF6, PHOX2A, PHYH,
PIEZO2, PIGL, PIK3R2, PLEC, POLG, POLG2, PREPL, PROK2, PROKR2, PTEN, PTPN11, PTPN22, RAB3GAP1, RAD21, RAD51C, RAF1, RAPSN, RB1, RBCK1, RBM8A, RIT1, RNASEH2A, RNASEH2B, RNASEH2C, ROR2,
RPGRIP1L, RRM2B, RYR1, SALL4, SAMHD1, SC5D, SELENON, SEMA3A, SEMA3E, SEPTIN9, SF3B4, SHANK3, SKI, SLC12A6, SLC16A2, SLC17A5, SLC19A3, SLC25A4, SLC3A1, SLC52A3, SLC6A8, SLCO2A1, SLCO5A1, SLX4, SMAD4,
SMARCA4, SMARCB1, SMARCE1, SMC1A, SMC3, SNAI2, SOS1, SOST, SOX10, SOX11, SPRED1, SPRY4, STAC3, STAMBP, SUCLA2, SULF1, SZT2, TACO1, TACR3, TBC1D20, TBX1, TCF12, TCOF1, TCTN1, TCTN2,
TCTN3, TFAP2A, TFAP2B, TGIF1, TH, TMCO1, TMEM138, TMEM216, TMEM231, TMEM237, TMEM67, TNXB, TP63, TPM2, TPM3, TREX1, TTN, TUBB3, TWIST1, TWNK, TYMP, UBA1, UBE3B, UFD1, VAMP1,
VARS2, WDR11, WFS1, WNT5A, WT1, YAP1, YARS2, ZBTB20, ZC4H2, ZEB2, ZFHX4, ZNF423, ZSWIM6

Gene list: ptosis
An eye disease characterized by the drooping or falling of the upper or lower eyelid. (Human Disease Ontology, DOID_0060260)
Link: http://compbio.charite.de/hpoweb/showterm?id=HP:0000508
